Organism: Drosophila melanogaster
Source: Alliance of Genome Resources curated wild-type expression

Genes expressed here (3):
- VGlut (Vesicular glutamate transporter): (adult stage, in situ reporter) PMID:18205208
- DAT (Dopamine transporter): (adult stage, in situ reporter) PMID:25728694
- SerT (Serotonin transporter): (adult stage, immunohistochemistry) PMID:21314480

Further genes annotated to more specific terms (50):
- Nrg (Neuroglian)
- Tdc2 (Tyrosine decarboxylase 2)
- Drl-2 (Derailed 2)
- drk (downstream of receptor kinase)
- hec (hector)
- dlg1 (discs large 1)
- TER94 (Transitional endoplasmic reticulum 94)
- rsh (radish)
- mnb (minibrain)
- Pka-C1 (Protein kinase, cAMP-dependent, catalytic subunit 1)
- lilli (lilliputian)
- fru (fruitless)
- for (foraging)
- neur (neuralized)
- Pka-R2 (Protein kinase, cAMP-dependent, regulatory subunit type 2)
- Ent2 (Equilibrative nucleoside transporter 2)
- trio (trio)
- scb (scab)
- prt (portabella)
- Oamb (Octopamine receptor in mushroom bodies)
- Slob (Slowpoke binding protein)
- CG17646 (uncharacterized protein)
- Tab2 (TAK1-associated binding protein 2)
- lncRNA:let7C (let-7 Complex)
- drl (derailed)
- EcR (Ecdysone receptor)
- Dop1R2 (Dopamine 1-like receptor 2)
- Mef2 (Myocyte enhancer factor 2)
- DCP2 (Decapping protein 2)
- IP3K2 (Inositol 1,4,5-triphosphate kinase 2)
- rut (rutabaga)
- Fas2 (Fasciclin 2)
- amn (amnesiac)
- mir-let7 (let-7)
- Gga (Golgi-localized, gamma-adaptin ear containing, ARF binding protein)
- Nmdar1 (NMDA receptor 1)
- ey (eyeless)
- nemy (no extended memory)
- ple (pale)
- gish (gilgamesh)
- scrib (scribble)
- ChAT (Choline acetyltransferase)
- DAAM (Dishevelled Associated Activator of Morphogenesis)
- dpr10 (defective proboscis extension response 10)
- Optix (optix)
- Rdl (Resistant to dieldrin)
- Eaat2 (Excitatory amino acid transporter 2)
- 14-3-3zeta (14-3-3zeta)
- Delta (delta)
- orb2 (orb2)

Structure: medial lobe of adult mushroom body
A bundle of Kenyon cell projections in the adult mushroom body that arises from the anterior end of the pedunculus (at the pedunculus divide) and projects medially (Ito et al., 2014).
Identifier: FBbt:00007677
Parent terms: is a mushroom body medial lobe; part of lobe system of adult mushroom body
Child terms with annotated genes: adult mushroom body beta'-lobe (12); adult mushroom body gamma-lobe (27); adult mushroom body beta-lobe (43)
